Organism: Escherichia coli K-12
Source: Gene Ontology annotations
Aspect: molecular function
Evidence codes: IBA biological aspect of ancestor; IDA direct assay; IMP mutant phenotype; NAS non-traceable author statement; RCA reviewed computational analysis

Genes annotated directly (2):
- chbB (N,N'-diacetylchitobiose-specific PTS enzyme IIB component): enables, IDA PMID:10913119; IMP PMID:10913119; RCA PMID:2092358
- chbA (N,N'-diacetylchitobiose-specific PTS enzyme IIA component): enables, IDA PMID:10913117; IBA; RCA PMID:2092358

Complexes and other annotated entities (1):
- N,N'-diacetylchitobiose-specific enzyme II complex: enables, NAS PMID:10913117

GO term: protein-phosphocysteine-N,N'-diacetylchitobiose phosphotransferase system transporter activity
Catalysis of the PEP-dependent, phosphoryl transfer-driven transport of substances across a membrane. The transport happens by catalysis of the reaction: protein S-phosphocysteine + N,N'-diacetylchitobiose(out) = protein cysteine + N,N'-diacetylchitobiose phosphate(in).
Identifier: GO:0090566
Parent terms: is a protein-phosphocysteine-sugar phosphotransferase activity
